Organism: Mus musculus
Source: NCI-Nature Pathway Interaction Database, Enrichment Map gene sets
Note: members projected from human orthologs

Genes (47):
Lbp, Il6st, Prkcd, Junb, Il6ra, Jak2, Pik3r1, Gab2, Rac1, Il6, Tnfsf11, Cebpd, Hsp90b1, Mapk11, Jak1, Timp1, Mcl1, Gab1, Grb2, Stat3, Mitf, Jun, Fgg, Vav1, Ptpn11,
Sos1, Pias3, Socs3, Lmo4, Mapk14, Cebpb, Myc, Akt1, Pias1, Map2k6, A2m, Stat1, Irf1, Foxo1, Bcl2l1, Ptpre, Crp, Tyk2, Map2k4, Fos, Pik3ca, Hck

Pathway: IL6-mediated signaling events
